# Late retinal precursor cells, Eye

Organism: Mus musculus
Source: singleCellBase
Tissue: Eye

Markers, PMID 32620864 (2):
- Top2a (topoisomerase (DNA) II alpha)
- Ube2c (ubiquitin-conjugating enzyme E2C)

Papers: Comprehensive identification of mRNA isoforms reveals the diversity of neural cell-surface molecules with roles in retinal development and disease
